mmu-miR-467d-5p
Mus musculus, DIANA-TarBase v9

Targets supported by HITS-CLIP (1248):
Necap1, Sltm, Wdr1, Arln, Hectd1, Rnf111, Yaf2, Spred1, Rock2, Man1a, Cd2ap, Ptpn4, Spin4, Mapk1, Erbin, Oxsr1, Sdha, Dcp1b, Brap, Elf1, Atg16l1, Setd7, Gramd2b, Usp6nl, Reep3,
Gm35315, Glcci1, Dnajb14, Cdca7l, Eya3, Smc3, Crem, Cab39l, Pde4d, Spata2, Crtc3, Khdc4, Xpo5, Ssr3, Acsl4, Ldah, Gab3, Pja2, Skida1, Usp15, Qki, Gmfb, Spn, Brwd3, Atxn1l,
Nub1, Aff3, Gga1, Dock5, Pfkp, Mbnl2, Hp1bp3, Secisbp2l, Lman2, Sbno1, Nsd3, Cops3, Satb1, Mbnl1, Cd81, Jag1, Atad2b, Maip1, Tmem70, Ubn2, Mastl, Itm2a, Smg1, Eef1b2, Podnl1,
Relch, Klf3, Rap2a, Slc10a7, Klhl15, Nisch, Naa25, Arid4b, Ggta1, Ksr1, Slc25a1, Foxj3, Map4, Slc25a12, Dnajc8, Stxbp5, Agfg1, Ndufa6, Mia2, Pgap1, Phf13, Ankrd17, Gatad2b, Abhd17c, Atp13a3,
Ttc3, B4galt6, Atad1, Bltp2, Fignl1, Tigd2, Setd2, Smc5, Ubc, Papolg, Mknk2, Ngdn, Ppp1r21, Bcl2l15, Irf2bp2, Kdm5d, Ssh1, Slc16a10, Nfic, Wdr7, Mcub, Ctc1, Ncoa3, AI987944, Kmt2e,
Naa38, Polr2b, Zfp367, Cyth3, Pogz, Fmnl3, Prdx3, Brwd1, Glmn, Cep192, Ankrd10, Daxx, Stx7, Gtpbp2, Pdss2, Gsk3b, Rimoc1, Rubcn, Pdk3, Szrd1, Gaa, Mga, Ercc6, Filip1l, Mcm6,
Nfx1, Jmy, Ppp2r5e, Uggt1, Pxk, Fem1c, Tes, Wnk1, Mrps22, Il4ra, Nfe2l2, Fbxw2, Ccar1, Hip1, St8sia1, Cytip, Ldlrap1, Ndufs2, Tfap4, Shprh, Icos, Tom1l2, Msantd4, Osbpl8, Rab1a,
Cenpf, Cdc7, Rora, Mfap3, Zbtb35, Naa15, Jarid2, Abca3, Lratd2, Ankfy1, Ttc39b, Fam8a1, Nup98, Sacs, Bach2, Ube2a, Dram2, Marchf7, Med21, Dpysl2, Cep83, Map3k12, Ndel1, Jakmip1, Srp54c,
Mat2a, Rhot1, Mboat1, Wac, Ppp1cb, Mon1b, Vps35, Gse1, Tbl1xr1, Nkiras1, Gtpbp4, Pnisr, Samtor, Ubr2, Kif23, Pias1, Sde2, Ddx3y, Plk4, Tln1, Plk1, Coq2, Otud1, Tubb4b, Fnbp1,
Dmxl1, Prkar2a, Herc3, Lage3, Eci2, G2e3, Fbxo45, Kctd10, Rgs16, Otud4, Crtc2, Znfx1, Sgpp1, Tent5c, Fbxo30, Mon2, Pias2, Slc30a6, Limk1, Rab11a, Map2k1, Zfp763, Ubr1, Ago2, Trim21,
Arid2, Sec63, Ube2g1, Zfp148, Lclat1, Elk3, Pink1, Serp1, Znrf2, Ccng2, Ankrd12, Fam91a1, Nampt, Casp8ap2, Dcaf1, Nab2, Rassf2, Stat3, B2m, Ube2k, Agbl5, Cs, Arl6ip6, Sec22b, Fbxo21,
Tmem64, Tbc1d30, Cnot6, Lgals8, Cdc37l1, Rictor, Ankib1, Ctdspl2, Gabarap, Tiam1, Slc37a2, Atxn2, Dipk2a, Sfpq, Macf1, Chtop, Prkaa1, Kat6a, Scfd1, Bbx, Rcor3, Il2rg, Pgm2l1, Nipbl, Mbd2,
Dram1, Trappc10, Zfp36l1, Zfp800, Srsf11, Chd9, Kif2c, Fem1b, Mios, Gspt1, Fbxo28, Actn1, Tmcc1, Arhgef10, Ero1a, Zmym6, Gpr183, Agps, Ctsb, Tut4, Nf1, Ubr4, Sema4c, Prrc2b, Tmem230,
Gyg1, Usp34, Hipk1, Dot1l, Akirin2, Kdm5c, Bclaf3, Rapgef6, H3c13, Wee1, Rprd2, Mcm3, Rnf169, Vegfa, Ino80d, Ikbke, Tfip11, Ddx3x, Ptpn2, Msh3, Rnf19b, Mfsd6, Ppme1, Pgbd1, Pgrmc2,
Nr1d2, Epc2, Hbp1, Mxd1, Myb, Foxp1, Zfp770, Bcat2, Utrn, Arhgap12, Stk40, Taok3, Ipo11, Ppil4, Pak2, Purb, Cdt1, Qser1, Pi4k2b, Impa2, Ttc9c, Dnajb9, Tubgcp3, Psme4, Ash1l,
Lamtor1, Crebrf, Dedd, Suv39h1, Arhgdia, Mad2l1, Tpm4, Pcmtd1, Kmt2a, Trip11, Cblb, Arhgap1, Eef2, Abhd16a, Ncbp1, Ltn1, Tax1bp1, Hacl1, Baz1b, Akap11, Atf2, Svil, Ergic2, Apba1, Sel1l,
Pcf11, Mdn1, Chek2, Ostm1, Il12rb2, Rsbn1, Trappc8, Eif3a, Aars1, Sting1, Hook1, Rab3gap2, Tasor, Fam98a, Jmjd1c, Mob1b, Palb2, Nfkb1, Lrch1, Dyrk1a, Tm9sf3, Thoc5, Pkn2, Slc6a6, Rc3h2,
Gtf2ird1, Edem2, Tmem65, Eea1, D8Ertd738e, Fam120b, Anp32a, Ywhaq, Tspan2, Zkscan1, Abce1, Sptbn1, Selenbp1, Tnks2, Vps33a, Ahcyl1, Lrch3, Ppp1r16b, Phc3, Egr3, Sdcbp, Sgms1, Cdkn1b, Klf9, Cul1,
Dnm2, Slc5a6, Slfn8, Gtf3c2, Ttc21b, Phf20l1, Mdfic, Plagl2, Wtap, Gcnt1, Atg14, Otud7b, Mllt3, Edem1, Tnrc6b, Zbtb33, Elmo1, Krit1, Lpgat1, Cd27, Lin52, Rcor1, Tle4, Ccser2, Rbm47,
Stard4, Bpnt2, Pdik1l, Il2rb, A430005L14Rik, Cgrrf1, Polh, Commd10, Adam9, Atf7, Sh3pxd2a, C87436, Srp72, Myl12b, Zfp644, Sh2d2a, Leo1, Ccndbp1, Rnf167, AI837181, Diaph2, Dipk1a, Zbtb43, Senp5, Picalm,
Cep57, Coq9, Eogt, Lrrc1, Add3, Vps11, Sat1, Lin54, Dazap2, Rhob, Sharpin, Skic3, mt-Cytb, Cdk14, Mast2, Slc3a2, E2f2, Eif2ak3, Ncoa7, Lsm14a, Cpne3, Cops2, Dennd4c, Herc2, Nfix,
Nfkb2, Dip2a, Tmem184b, Kat5, Tada2b, Ugcg, Ttc17, Gpr146, Kat2b, Ube3a, E2f7, Ezh2, Zbtb4, Wdr37, Ranbp9, Far1, Mcrip1, Kansl1, Dnmt1, Fam117b, Rac1, Pik3cb, Srsf7, Herc1, Dda1,
Twf1, Kdelr2, Ccpg1, Ctcf, Trp53inp1, Fyco1, Cstb, Slc17a6, Cd72, Parg, Rnf26, C1galt1, Smad2, Tob1, Vezf1, Pros1, Mdh2, Mblac2, Mosmo, Ncapg2, Pex19, Cux1, Ryk, Msl3, Med14,
Zfhx3, Gpr171, Parp9, Prpf40a, Sh3kbp1, Orc4, Brip1, Ccnj, Bhlhe41, Klhl24, Ppm1k, Specc1, Rb1cc1, Serinc3, Peli1, Ice1, Fbxw7, Cdc50a, Nptn, Bcl6, Kpna3, Mtbp, Hnrnpul1, Celf2, Ythdf2,
Ubash3b, Top1, Ski, Pim3, Pknox1, Cmtr1, Taf9b, Mnt, Pou2af1, Hnrnpr, Supt7l, Scaf11, Slc5a3, Bltp1, Zfp518a, Rp2, Spin1, Gm8369, Tbp, Arid4a, Dync1h1, Zbtb38, Usp53, Atrx, Emsy,
Slc2a3, Tgfbr2, Yme1l1, Mdm4, Lonp2, Hmgcr, Rev3l, Bdp1, Acod1, Foxo3, Kdm6a, Cavin3, U2surp, Fmr1, Zfp654, Hnrnpl, Dock11, Cfap36, Zfp652, Gnpda2, Vps13d, Zfp513, Rras2, Ubap2l, Tpp2,
Thra, Hexa, Map3k1, Scpep1, Stk10, Cops6, Eps15, Rbms1, Creb1, N4bp1, Tmem35b, Cct5, R3hdm1, Mrpl44, Ift70b, Ercc3, Nanos1, 1700066M21Rik, Bzw2, Inafm2, Laptm4a, Cdkn1a, Mapre2, Notch2, Cyp51,
Lax1, Tlk2, Clic1, Prpf4b, Wdfy4, Runx1, Cnbp, Mysm1, Mki67, Rfx1, Tesk2, Pds5a, Zcchc24, Mapre1, Uchl5, Slc35b4, Cdk6, Eloa, Fam76b, Kat7, Hook3, Mxd3, Knstrn, Lcorl, Helz,
Exoc6, Ints6, Clcn3, Tnik, Zfyve26, Rab12, Hnrnpul2, Taok1, Ern1, Il6st, Slc4a7, Heatr5a, Lbr, Stk38l, Kdm4b, Stim2, Slc35b3, S100pbp, Gosr1, Abca1, Lrp10, Zdhhc6, Plag1, Ubr3, Atxn1,
Septin9, Gcc2, Pdcd4, Hspa4, Tgfbr1, Bmp2k, Kdm4a, Pnrc1, Ppp1r12a, Dip2c, Ago3, Ppp1r35, Zdhhc1, Tmem263, Dcun1d3, Qtrt1, Uba1, Ncapd2, Inpp4a, Abl2, Ccnt2, Rfc1, Vim, Ikzf4, Irf4,
Zfp292, Klhl9, C9orf72, Ankrd44, Rfx3, Ccnd3, Rel, Btg3, Cdk13, Fli1, Uspl1, Rbm33, Copg2, Mbtd1, Mpeg1, Rps6ka3, Nsd1, Fam199x, Cog6, Chd1, Csrnp1, Sh2d3c, Eif2s3y, Ide, Lamp2,
Hipk3, Aebp2, Ist1, Uqcrc2, Atf7ip, Cep170, Hivep2, Abraxas2, Tmbim6, Ldlr, Pdcd6ip, Arid5b, Srpk2, Tbc1d15, Itsn2, Phf11b, Lims1, Tec, Zfp451, Zeb2, Arhgap15, Syncrip, Rab18, Tbc1d31, Stat2,
Nucks1, Vps4b, Wdr82, Cxcr4, Elf4, Ipo7, Hsd17b12, Snx5, Slc17a9, Polr1e, Irf2bpl, Cgas, Tacc1, Wdr45b, Csde1, Smc2, mt-Nd2, Usp4, Prkch, Zbtb7a, Rlim, Brd3, Fam107b, Sidt2, Rab21,
Rnf11, 2310057M21Rik, Adipor2, Cap1, Dcps, Creb3l2, Snupn, Gm17190, Dcaf8, Ube2b, Tnrc6a, Srgap2, Gpr174, Fyn, Rrm1, Dop1a, Apbb2, Rasa2, Ctsa, Hif1a, Ndufs1, Rtn4, Chd4, Sp3, Dynll2,
Irgm1, Id2, Rest, Ccdc186, Ints2, Csnk1g1, Cnot1, Araf, Gucy1a1, Cept1, Fam120a, Uxs1, Spag9, Atrn, Rexo2, Polq, Zbtb37, Cetn3, Sec14l1, Zfp937, Cramp1, Tfam, Phf20, Septin7, Ranbp2,
Fam78a, Chuk, Rpf2, Adnp, Mtf1, Kmt2d, Zik1, Gpatch8, Mbip, Gnaq, Rps3, Smchd1, Ago1, Kbtbd2, Aak1, Ddx17, Ndufs5, Ankrd52, Cbl, Ptpn6, Ltv1, Washc5, Bcor, Rassf5, Gnai2,
Ammecr1, Cep70, Plekhm2, Xrn1, Susd6, Preb, Nin, Serpinb6b, Abcb8, Ms4a4b, Ift140, Nktr, Clspn, Rsbn1l, Cpne1, Serbp1, Nt5c2, Tnrc6c, Tut7, Mmut, Clock, Eef1akmt2, Guf1, Dhx9, Clk4,
Paxip1, Cdk17, Cic, Zfp91, Adnp2, Phtf2, Iqgap1, Ddx10, Pmpcb, Top2b, Itga4, Npepps, Ect2, Dicer1, Azin1, Tbl1x, Rnf24, H3f3b, Sp1, Bscl2, Ddhd1, Cdk19, Zfp706, Pten, Laptm5,
Eif5, Ppp1r7, Bicd2, Vamp4, Chd2, Dock10, Tnfrsf13c, Gopc, Pum2, Ep300, Nagk, Cnot4, Med7, AU022252, Tpm3, Rpp40, Ncaph, Dnaaf9, Sec24a, Prrc2c, Ikzf3, Fbxo8, Naif1, Kif5b, Atad2,
Diaph1, Ep400, Iffo2, Kdm7a, Eif2ak4, mt-Co1, Setbp1, Fbxl14, Sipa1l3, 6430571L13Rik, Fubp1, Atp6v1h, Crk, Plec, Rttn, Cenpx, Mettl16, Cltc, Nsun6, Chmp7, Trip12, Gpd2, Ddx5, Per1, Lnpk,
Arl5a, Klf10, Kmt2c, Myo18a, Klhl28, Sufu, Fbxl20, Klhl42, Uhrf2, Golt1b, Pkd1, Klc1, Plod2, Med23, Hmox2, Pum1, Xtbd1, Ak2, Tmx1, Zfp384, Capza2, Uri1, Hif1an, Tbc1d8b, Kras,
Tox, Prkdc, Cenpl, U2af2, Slc39a9, Lnpep, Vrk3, Grb2, Selenot, Hsf2, Hdac4, Uhmk1, Abhd2, Luc7l2, Nup210, Nfia, Ltap1, Snx13, Ankrd13a, Psma1, Hpse, Gpr18, Acox1, Mrps15, Arhgef6,
Zdhhc13, Tcf4, Atp6v0a1, Eif5b, Ifih1, Wdr48, Ppp1ca, Cyp20a1, Ssrp1, Zbtb41, Plxnb2, Arf4, Helb, Hps1, Slc39a4, Mapkap1, Kdm5a, Ammecr1l, Cdk2, Med1, Sacm1l, Tgds, Copb1, Stk11, Tut1,
Iars2, Zfc3h1, Chd7, Nfatc1, Rbbp6, Slc30a5, Mybl1, Vps54, Chic1, Cand1, Atg2b, Pafah1b3, Blcap, Sppl3, Aldoa, Yod1, Bora, Birc6, Nsd2, Ghitm, Adap2, Atg2a, Ppp1r10, Mtmr4, Cdc27,
Pmp22, Bhlhe40, Srp14, Cndp2, Pik3r1, Mllt6, Trps1, Dcp2, Wdr26, 9530068E07Rik, Rnf38, Skil, Pank2, Pigk, Ids, Casc3, Tardbp, Znrf3, Stk17b, Ckap5, Entpd5, L3mbtl3, Tcf25, Rab5c, Larp4b,
Setd5, Snip1, Serinc1, Mrpl30, Tpp1, Tsnax, Srgn, Rbsn, Txnip, Tnf, Actn4, Acbd3, Arf1, Fbxo33, Hnrnpll, Rnf216, Ado, Ap1g1, Nup153, Aldh3a2, Ikzf2, Sf3b3, Dap, Fndc3a, Zap70,
Zfp11, Tmem68, Usp31, Trim25, Nbeal2, Zranb1, Hltf, Mef2c, Adgre1, Mpp1, Ncor2, Snd1, Fam3c, Plk3, BC005537, Psmb8, Arhgdib, Usp47, Baz2b, Nfatc3, Frs2, Cstf2, Ppp3cc, Stxbp1, Polk,
Cd28, Smarca2, Snrnp200, Eif4g3, Pdap1, Wwp1, Samhd1, Syce2, Ppig, Pip4p2, Bcl11b, Hnrnpm, Pnrc2, Rnf146, Cd84, Cbx6, Zfp710, Dennd4a, Csnk1a1, Pura, Nipsnap3b, Itgav, Rfx5, Zer1, Fryl,
Kdm2a, Atm, Clcf1, Cbll1, Gdi2, Mrps24, Stam2, Nbeal1, Nup85, Ccnd2, Tm9sf2, Ssr1, Arhgap18, Senp6, Med13, Miga1, Trrap, Nabp1, Sertad2, Bltp3b, Klhl12, Atrip, Lrp1, Dhx40, Exoc4,
Golph3, Jak1, Fbxl3, Bnip2, Son, Junb, Uty, Adarb1, Btbd7, Adgrl1, Senp7, Crot, Arih1, Stag1, Eif4a1, Nufip2, Smad5, Prpf8, Rnf44, Tsn, Rock1, Gid4, Nap1l4
